Compound: suloctidil
Species: Homo sapiens
Database: DrugCentral

Targets (20):
- ADORA3 (adenosine A3 receptor): pKi 5.679; gpcr
- ADRA2A (adrenoceptor alpha 2A): pKi 6.12; gpcr
- ADRA2C (adrenoceptor alpha 2C): pKi 6.3; gpcr
- ADRB3 (adrenoceptor beta 3): pKi 5.426; gpcr
- CHRM1 (cholinergic receptor muscarinic 1): pKi 5.965; gpcr
- CHRM3 (cholinergic receptor muscarinic 3): pKi 6.009; gpcr
- CHRM4 (cholinergic receptor muscarinic 4): pKi 6.196; gpcr
- CHRM5 (cholinergic receptor muscarinic 5): pKi 5.492; gpcr
- DRD3 (dopamine receptor D3): pKi 6.146; gpcr
- EGFR (epidermal growth factor receptor): pIC50 6.1; kinase
- FYN (FYN proto-oncogene, Src family tyrosine kinase): pIC50 6.141; kinase
- HRH1 (histamine receptor H1): pKi 5.606; gpcr
- HRH2 (histamine receptor H2): pKi 7.053; gpcr
- HTR1A (5-hydroxytryptamine receptor 1A): pKi 6.508; gpcr
- HTR2B (5-hydroxytryptamine receptor 2B): pKi 6.224; gpcr
- SIGMAR1 (sigma receptor chaperone 1): pKi 7.307; membrane receptor
- SLC6A2 (solute carrier family 6 member 2): pKi 5.857; transporter
- SLC6A3 (solute carrier family 6 member 3): pKi 5.69; transporter
- SLC6A4 (solute carrier family 6 member 4): pKi 6.177; transporter
- TACR2 (tachykinin receptor 2): pKi 5.645; gpcr
